# glycine binding

Organism: Homo sapiens
Source: Gene Ontology annotations
Aspect: molecular function
Evidence codes: IBA biological aspect of ancestor; IDA direct assay; IEA electronic annotation; IMP mutant phenotype; ISS sequence or structural similarity; NAS non-traceable author statement

Binding to glycine, aminoethanoic acid.

Genes annotated directly (10):
- SRR (serine racemase): enables, ISS; IEA
- GRIN3B (glutamate ionotropic receptor NMDA type subunit 3B): enables, ISS
- GNMT (glycine N-methyltransferase): enables, IBA
- GLRB (glycine receptor beta): contributes to, IMP PMID:15748848 | enables, IEA
- GLRA3 (glycine receptor alpha 3): enables, IEA
- GRIN2B (glutamate ionotropic receptor NMDA type subunit 2B): enables, IDA PMID:17047094
- GRIN3A (glutamate ionotropic receptor NMDA type subunit 3A): enables, IDA PMID:17320117; IEA
- GLRA1 (glycine receptor alpha 1): enables, IDA PMID:15748848; IDA PMID:2155780; IDA PMID:7920629; IDA PMID:8717357; 1 more
- GLRA2 (glycine receptor alpha 2): enables, IDA PMID:2155780; IEA
- GRIN1 (glutamate ionotropic receptor NMDA type subunit 1): enables, IMP PMID:17047094; IDA PMID:28105280; IDA PMID:7685113; IEA

Complexes and other annotated entities (5):
- Glycine receptor complex, GLRA1-GLRB: enables, IDA PMID:35526563
- NMDA receptor complex, GluN1-GluN2A-GluN2B: enables, ISS
- NMDA receptor complex, GluN1-GluN2B: enables, NAS PMID:34321660
- NMDA receptor complex, GluN1-GluN2C: enables, NAS PMID:36309015
- NMDA receptor complex, GluN1-GluN2D: enables, IDA PMID:36309015

Identifier: GO:0016594
Synonyms: aminoacetic acid binding; aminoethanoic acid binding; Gly binding
Parent terms: is a amino acid binding; is a carboxylic acid binding; is a cation binding
